Organism: Macaca mulatta
Source: Gene Ontology annotations
Aspect: biological process
Evidence codes: IEA electronic annotation

Genes annotated directly (1):
- ZNRF1 (zinc and ring finger 1): involved in, IEA

GO term: positive regulation of autophagosome-lysosome fusion
Any process that activates or increases the rate which autophagosomes fuse with a vacuole (yeast) or lysosome (e.g. mammals and insects).
Identifier: GO:0160177
Parent terms: is a positive regulation of vesicle fusion
Regulates: positively regulates autophagosome-lysosome fusion
